LINC02800
Homo sapiens, Enrichr library lncHUB lncRNA Co-Expression

Set type: genes whose expression correlates most with the named gene across public RNA-seq samples
Resource: https://amp.pharm.mssm.edu/lnchub/

Genes (100):
- AICDA (activation induced cytidine deaminase)
- BATF (basic leucine zipper ATF-like transcription factor)
- BCAT2 (branched chain amino acid transaminase 2)
- BCL2A1 (BCL2 related protein A1)
- BCL2L12 (BCL2 like 12)
- BFSP2 (beaded filament structural protein 2)
- BLK (BLK proto-oncogene, Src family tyrosine kinase)
- BOLA2 (bolA family member 2)
- BOLA2-SMG1P6 (BOLA2-SMG1P6 readthrough)
- BOLA2B (bolA family member 2B)
- BORCS8-MEF2B (BORCS8-MEF2B readthrough)
- CCDC195 (coiled-coil domain containing 195)
- CCL17 (C-C motif chemokine ligand 17)
- CD19 (CD19 molecule)
- CD72 (CD72 molecule)
- CD79B (CD79b molecule)
- CD80 (CD80 molecule)
- CD83 (CD83 molecule)
- CENPM (centromere protein M)
- CNR2 (cannabinoid receptor 2)
- CORO1A (coronin 1A)
- CORO1B (coronin 1B)
- CSK (C-terminal Src kinase)
- CSTF2 (cleavage stimulation factor subunit 2)
- DDX39A (DExD-box helicase 39A)
- DNAJC5B (DnaJ heat shock protein family (Hsp40) member C5 beta)
- DTX1 (deltex E3 ubiquitin ligase 1)
- DUS2 (dihydrouridine synthase 2)
- EBI3 (Epstein-Barr virus induced 3)
- EED (embryonic ectoderm development)
- ELL3 (elongation factor for RNA polymerase II 3)
- ERFL (ETS repressor factor like)
- FAM194C (family with sequence similarity 194 member C)
- FAM9C (family with sequence similarity 9 member C)
- FCER2 (Fc epsilon receptor II)
- GCSAM (germinal center associated signaling and motility)
- GINS2 (GINS complex subunit 2)
- GNGT2 (G protein subunit gamma transducin 2)
- GRHL3 (grainyhead like transcription factor 3)
- GTSF1L (gametocyte specific factor 1 like)
- HMHB1 (histocompatibility minor HB-1)
- IFNLR1 (interferon lambda receptor 1)
- IFNW1 (interferon omega 1)
- IL21R (interleukin 21 receptor)
- IL40 (interleukin 40)
- IMP4 (IMP U3 small nucleolar ribonucleoprotein 4)
- IRF3 (interferon regulatory factor 3)
- IRF5 (interferon regulatory factor 5)
- IRF8 (interferon regulatory factor 8)
- ISG20 (interferon stimulated exonuclease gene 20)
- IZUMO4 (IZUMO family member 4)
- LIMD2 (LIM domain containing 2)
- LSM6 (LSM6 homolog, U6 small nuclear RNA and mRNA degradation associated)
- LTA (lymphotoxin alpha)
- MAP4K1 (mitogen-activated protein kinase kinase kinase kinase 1)
- MEF2B (myocyte enhancer factor 2B)
- MIIP (migration and invasion inhibitory protein)
- MOB3C (MOB kinase activator 3C)
- MS4A1 (membrane spanning 4-domains A1)
- NCBP2AS2 (NCBP2 antisense 2 (head to head))
- NCF1 (neutrophil cytosolic factor 1)
- NLRP11 (NLR family pyrin domain containing 11)
- NLRP4 (NLR family pyrin domain containing 4)
- NUDT1 (nudix hydrolase 1)
- OR8H3 (olfactory receptor family 8 subfamily H member 3)
- PAX5 (paired box 5)
- PLA2G2D (phospholipase A2 group IID)
- POU2AF1 (POU class 2 homeobox associating factor 1)
- PTPRCAP (protein tyrosine phosphatase receptor type C associated protein)
- PTTG2 (pituitary tumor-transforming 2)
- RASL11A (RAS like family 11 member A)
- RDM1 (RAD52 motif containing 1)
- RPIA (ribose 5-phosphate isomerase A)
- RPL13 (ribosomal protein L13)
- RRP1 (ribosomal RNA processing 1)
- SASH3 (SAM and SH3 domain containing 3)
- SEPTIN1 (septin 1)
- SH2B2 (SH2B adaptor protein 2)
- SHCBP1 (SHC binding and spindle associated 1)
- SHISA8 (shisa family member 8)
- SHLD1 (shieldin complex subunit 1)
- SIRT7 (sirtuin 7)
- SIT1 (signaling threshold regulating transmembrane adaptor 1)
- SLC25A19 (solute carrier family 25 member 19)
- SNX11 (sorting nexin 11)
- SOWAHD (sosondowah ankyrin repeat domain family member D)
- SP140 (SP140 nuclear body protein)
- SPMIP7 (sperm microtubule inner protein 7)
- SS18L2 (SS18 like 2)
- ST20 (suppressor of tumorigenicity 20)
- STAG3 (STAG3 cohesin complex component)
- STPG1 (sperm tail PG-rich repeat containing 1)
- TNFRSF13B (TNF receptor superfamily member 13B)
- TNFRSF13C (TNF receptor superfamily member 13C)
- TRABD (TraB domain containing)
- TSKS (testis specific serine kinase substrate)
- UBALD2 (UBA like domain containing 2)
- UPK2 (uroplakin 2)
- WDR4 (WDR4 tRNA N7-guanosine methyltransferase non-catalytic subunit)
- ZC3H12D (zinc finger CCCH-type containing 12D)
